Organism: Homo sapiens
Source: ChEA3 tissue library, adipose
Content: genes co-expressed with the factor in samples of this tissue

Co-expressed genes (300):
DDX17 DMTF1 OGA MYSM1 DENND11 NKTR SENP7 ITSN2 PNISR RBM26 ZMAT1 ZNF224 SENP6 CCNT2 ZMYM6 PCMTD1 KLF3 NR2C2 ZNF736 N4BP2L2 ZC3H11A RNPC3 ZNF326 KRIT1 ZNF441
DGKE CCDC186 ABCA5 ZDHHC21 CCDC39 ABLIM1 ARID4A ZNF655 MGAT4A OGT ZDHHC17 ZNF84 YTHDC1 CD46 RNF180 THUMPD1 TENM1 AGO4 EPB41L2 CEP57 ATG14 WSB1 EFCAB14 PRP4K POLI
RCOR3 NSD3 ZKSCAN8 RP11-488L18.4 UACA SF3B1 ZNF107 KDM3A FOXJ3 BNIP2 KLHL3 DSC2 ZBTB44 KDM7A PELI2 TACC1 COL25A1 SRSF11 LRCH1 AGTPBP1 ANGEL2 REV1 RNF38 YTHDC2 ZNF24
CD2AP STX7 CFAP44 CEP126 LUC7L2 RRN3P1 DPP8 GATAD1 GPRASP1 PLEKHH2 SPARCL1 CEP120 MBTD1 DYNC1LI2 RNF19A USPL1 PCF11 RBM25 ALG10B FBXO3 RBL2 TARBP1 ZNF700 ATOSA GOLGA8N
PPM1A PHF10 SESTD1 PEX1 FYRD1 RBM5 CNTNAP3B WWP1 PREX2 ALG13 RGPD6 ZNF662 ITGA1 TENT2 CSDE1 SH3BGRL2 ZNF704 ZRANB2 CEP95 LRRC8C ZNF33B FGL2 RBBP6 KLF8 KAT2B
HECA GHR ZNF25 MFSD8 PECAM1 MYO5C FNBP4 KTN1 DPY19L2P1 PCMTD2 MARF1 U2SURP TRMT10B FIGN PKN2 RIMKLB CCDC14 IRAG2 ZNF160 ATP8A1 PAXBP1 SH3D19 TIA1 PRPF38B RESF1
ST8SIA4 SGK3 SLK SFPQ TBC1D15 ANAPC4 PPP4R1L AC013461.1 SNX1 KMT5B SP1 RSRC2 FCHO2 PIK3CB N4BP2L1 NR2C1 ARGLU1 LUC7L3 ADGRF5 CCDC191 CREBRF PJA2 CCDC50 ERCC5 SERINC1
TRMT13 BCLAF1 NR1D2 ALPK1 PPP4R3B BICRAL SYNJ1 SELENOP CEP162 PIKFYVE SCAF11 ENPP4 RCSD1 ARHGAP29 HP1BP3 FRA10AC1 KANSL1L AFDN MTURN PRKCH DDX42 PIAS1 SPATA13 FHIP2A CLEC2D
ZNF83 ARHGAP21 SLC25A27 CRBN RNF146 SMARCA2 MAP3K2 ARHGAP19 PTPRB RMND5A SLC35A3 TTC14 HNRNPH1 ARHGEF6 MIS18BP1 METTL14 NEK3 F8 ELK4 EIF4E3 PARP8 OFD1 ARPP19 LY75 CEP68
MTUS1 RELCH HYCC2 RGS22 POGZ ZNF514 EZH1 NHLRC3 GOLGA6L5P SETD7 ZMYND11 SECISBP2 PDE6C ZNF621 IL16 CPSF6 DICER1 FPGT-TNNI3K DSG2 FBXL3 WAC NPHP3 PPWD1 IKZF5 TCF4
CCDC82 PER3 ADAM22 SHE DNM3 TRIM33 COBLL1 LVRN GPBP1 KBTBD2 RASA2 SORBS1 FAM107B ZFP14 TAB2 ZNF75D TXNIP TASOR DDHD2 GABPA KLHDC1 DDR2 ST6GAL1 MRTFB THOC1
TMEM168 MFSD6 MASP2 GPR155 SLU7 DOCK9 CXorf38 ZBTB14 ZNF280D TRIM52 FAM13A CPED1 ANKRD10 MARCHF1 ZNF182 ZNF136 ABCA10 PPP1R9A SEPSECS GOLGA4 GGNBP2 CREBZF ECM2 AC006978.6 ESYT2

Transcription factor: ZNF33A (zinc finger protein 33A)
